Organism: Homo sapiens
Source: miEAA, miRBase Seed family mature

microRNAs (1):
hsa-miR-4783-5p

microRNA set: GCGCGCC
